CTx0152960
Homo sapiens, Probes & Drugs

Targets (78):
- AAK1 (AP2 associated kinase 1): inhibitor; biochemical pActivity 6.85
- ABL1 (ABL proto-oncogene 1, non-receptor tyrosine kinase): inhibitor; biochemical pActivity 5.78
- ACVR1B (activin A receptor type 1B): inhibitor; biochemical pActivity 6.61
- AURKA (aurora kinase A): inhibitor; biochemical pActivity 7.96
- AURKB (aurora kinase B): inhibitor; biochemical pActivity 7.26
- AXL (AXL receptor tyrosine kinase): inhibitor; biochemical pActivity 6.14
- BCR (BCR activator of RhoGEF and GTPase): inhibitor; biochemical pActivity 6.11
- BMP2K (BMP2 inducible kinase): inhibitor; biochemical pActivity 5.94
- BMPR1B (bone morphogenetic protein receptor type 1B): inhibitor; biochemical pActivity 6.37
- BTK (Bruton tyrosine kinase): inhibitor; biochemical pActivity 6.59
- CLK1 (CDC like kinase 1): inhibitor; biochemical pActivity 6.59
- CLK4 (CDC like kinase 4): inhibitor; biochemical pActivity 6.49
- CSNK2A1 (casein kinase 2 alpha 1): inhibitor; biochemical pActivity 7.23
- CSNK2A2 (casein kinase 2 alpha 2): inhibitor; biochemical pActivity 7.61
- CSNK2A3 (casein kinase 2 alpha 3): inhibitor; biochemical pActivity 7.23
- EGFR (epidermal growth factor receptor): inhibitor; biochemical pActivity 6.24
- FER (FER tyrosine kinase): inhibitor; biochemical pActivity 6.31
- FGFR1 (fibroblast growth factor receptor 1): inhibitor; biochemical pActivity 6.07
- FLT3 (fms related receptor tyrosine kinase 3): inhibitor; biochemical pActivity 6.21
- FLT4 (fms related receptor tyrosine kinase 4): inhibitor; biochemical pActivity 6.51
- FYN (FYN proto-oncogene, Src family tyrosine kinase): inhibitor; biochemical pActivity 6.43
- GAK (cyclin G associated kinase): inhibitor; biochemical pActivity 7.04
- HCK (HCK proto-oncogene, Src family tyrosine kinase): inhibitor; biochemical pActivity 6.17
- HT1: biochemical pActivity 5.79
- IGF1R (insulin like growth factor 1 receptor): biochemical pActivity 6.85
- IKBKE (inhibitor of nuclear factor kappa B kinase subunit epsilon): inhibitor; biochemical pActivity 5.81
- INSR (insulin receptor): biochemical pActivity 7.36
- IRAK1 (interleukin 1 receptor associated kinase 1): inhibitor; biochemical pActivity 5.99
- IRAK3 (interleukin 1 receptor associated kinase 3): inhibitor; biochemical pActivity 8.42
- IRAK4 (interleukin 1 receptor associated kinase 4): inhibitor; biochemical pActivity 6.23
- LATS1 (large tumor suppressor kinase 1): inhibitor; biochemical pActivity 6.88
- LCK (LCK proto-oncogene, Src family tyrosine kinase): inhibitor; biochemical pActivity 6.63
- LMGT2: biochemical pActivity 5.88
- LYN (LYN proto-oncogene, Src family tyrosine kinase): inhibitor; biochemical pActivity 5.99
- MAP3K4 (mitogen-activated protein kinase kinase kinase 4): inhibitor; biochemical pActivity 5.77
- MAP4K1 (mitogen-activated protein kinase kinase kinase kinase 1): inhibitor; biochemical pActivity 6.41
- MAP4K3 (mitogen-activated protein kinase kinase kinase kinase 3): inhibitor; biochemical pActivity 5.78
- MAPK10 (mitogen-activated protein kinase 10): inhibitor; biochemical pActivity 7.22
- MAPK8 (mitogen-activated protein kinase 8): inhibitor; biochemical pActivity 7.05
- MAPK9 (mitogen-activated protein kinase 9): inhibitor; biochemical pActivity 6.66
- MARK4 (microtubule affinity regulating kinase 4): inhibitor; biochemical pActivity 5.86
- MELK (maternal embryonic leucine zipper kinase): inhibitor; biochemical pActivity 5.65
- MET (MET proto-oncogene, receptor tyrosine kinase): inhibitor; biochemical pActivity 7.17
- MYLK3 (myosin light chain kinase 3): inhibitor; biochemical pActivity 6.1
- NUAK1 (NUAK family kinase 1): inhibitor; biochemical pActivity 7.04
- NUAK2 (NUAK family kinase 2): inhibitor; biochemical pActivity 5.86
- PKMYT1 (protein kinase, membrane associated tyrosine/threonine 1): biochemical pActivity 6.74; cellular pActivity 7.08
- PLK4 (polo like kinase 4): inhibitor; biochemical pActivity 7.87
- PRKAA1 (protein kinase AMP-activated catalytic subunit alpha 1): inhibitor; biochemical pActivity 6.2
- PRKAA2 (protein kinase AMP-activated catalytic subunit alpha 2): inhibitor; biochemical pActivity 6.16
- PRKAG1 (protein kinase AMP-activated non-catalytic subunit gamma 1): inhibitor; biochemical pActivity 6.34
- PRKAG2 (protein kinase AMP-activated non-catalytic subunit gamma 2): inhibitor; biochemical pActivity 6.23
- PTK2 (protein tyrosine kinase 2): inhibitor; biochemical pActivity 8.09
- PTK2B (protein tyrosine kinase 2 beta): inhibitor; biochemical pActivity 7.38
- PTK6 (protein tyrosine kinase 6): inhibitor; biochemical pActivity 6.53
- RET (ret proto-oncogene): inhibitor; biochemical pActivity 7.03
- RIOK2 (RIO kinase 2): inhibitor; biochemical pActivity 5.67
- RPS6KA1 (ribosomal protein S6 kinase A1): inhibitor; biochemical pActivity 6.17
- RPS6KA3 (ribosomal protein S6 kinase A3): inhibitor; biochemical pActivity 6.26
- RPS6KA4 (ribosomal protein S6 kinase A4): inhibitor; biochemical pActivity 6.37
- SIK2 (salt inducible kinase 2): inhibitor; biochemical pActivity 6.21
- SLC2A1 (solute carrier family 2 member 1): biochemical pActivity 5.76
- SLK (STE20 like kinase): inhibitor; biochemical pActivity 5.95
- SRC (SRC proto-oncogene, non-receptor tyrosine kinase): inhibitor; biochemical pActivity 5.89
- STK10 (serine/threonine kinase 10): inhibitor; biochemical pActivity 6.17
- STK16 (serine/threonine kinase 16): inhibitor; biochemical pActivity 5.75
- STK26 (serine/threonine kinase 26): inhibitor; biochemical pActivity 5.87
- STK3 (serine/threonine kinase 3): inhibitor; biochemical pActivity 5.9
- STK4 (serine/threonine kinase 4): inhibitor; biochemical pActivity 6.17
- TBK1 (TANK binding kinase 1): inhibitor; biochemical pActivity 6.4
- TEC (tec protein tyrosine kinase): inhibitor; biochemical pActivity 7.24
- TGFBR1 (transforming growth factor beta receptor 1): inhibitor; biochemical pActivity 6.11
- TNK1 (tyrosine kinase non receptor 1): inhibitor; biochemical pActivity 8.1
- TNK2 (tyrosine kinase non receptor 2): inhibitor; biochemical pActivity 6.14
- TTK (TTK protein kinase): inhibitor; biochemical pActivity 5.68
- ULK1 (unc-51 like autophagy activating kinase 1): inhibitor; biochemical pActivity 5.85
- WEE1 (WEE1 G2 checkpoint kinase): inhibitor; biochemical pActivity 7.69
- YES1 (YES proto-oncogene 1, Src family tyrosine kinase): inhibitor; biochemical pActivity 6.49
